Disease: Dextrocardia
Species: Homo sapiens
Database: DisGeNET, all sources
UMLS: C0011813
Class: Congenital Abnormality

Score 0.3 or more (1):
ZIC3

Score 0.1 to 0.3 (21):
CFAP53 ACVR2B MYRF TMEM258 LMNA NEK1 NODAL SMARCB1 KIAA0586 ZMPSTE24 TGDS AHI1 MKS1 INPP5E PIEZO2 CRELD1 COL18A1 CEP41 LRRC56 CEP120 UBR1

Score below 0.1, mostly text-mined (8):
- CFTR (CF transmembrane conductance regulator)
- PKD1 (polycystin 1, transient receptor potential channel interacting)
- PKD2 (polycystin 2, transient receptor potential cation channel)
- MARCHF1 (membrane associated ring-CH-type finger 1)
- CPAP (centrosome assembly and centriole elongation protein)
- CTC1 (CST telomere replication complex component 1)
- HES7 (hes family bHLH transcription factor 7)
- RSPH9 (radial spoke head component 9)
